HAUS6
Homo sapiens, miEAA, miRTarBase mature

microRNAs (14):
- hsa-let-7b-5p
- hsa-miR-124-3p
- hsa-miR-186-5p
- hsa-miR-196a-5p
- hsa-miR-320a-3p
- hsa-miR-4773
- hsa-miR-548ae-3p
- hsa-miR-548ah-3p
- hsa-miR-548aj-3p
- hsa-miR-548am-3p
- hsa-miR-548aq-3p
- hsa-miR-548j-3p
- hsa-miR-548x-3p
- hsa-miR-5582-3p
